# cellular response to 3-methylcholanthrene

Organism: Rattus norvegicus
Source: Gene Ontology annotations
Aspect: biological process
Evidence codes: IEP expression pattern; ISO sequence orthology

Any process that results in a change in state or activity of a cell (in terms of movement, secretion, enzyme production, gene expression, etc.) as a result of a 3-methylcholanthrene stimulus.

Genes annotated directly (2):
- Ugt1a8 (UDP glucuronosyltransferase family 1 member A8): involved in, IEP PMID:11992647
- Ahr (aryl hydrocarbon receptor): involved in, ISO

Identifier: GO:1904682
Parent terms: is a cellular response to polycyclic arene; is a response to 3-methylcholanthrene
